Organism: Homo sapiens
Source: Gene Ontology annotations
Aspect: biological process
Evidence codes: ISS sequence or structural similarity

Genes annotated directly (1):
- SZT2 (SZT2 subunit of KICSTOR complex): involved in, ISS PMID:20045724

Further genes annotated to more specific terms (1):
- SIRT3 (sirtuin 3)

GO term: regulation of superoxide dismutase activity
Any process that modulates the frequency, rate or extent of superoxide dismutase activity.
Identifier: GO:1901668
Synonyms: regulation of superoxide:superoxide oxidoreductase activity
Parent terms: is a regulation of oxidoreductase activity
Child terms with annotated genes: positive regulation of superoxide dismutase activity (1)
